HP_ABNORMAL_DENTATE_NUCLEUS_MORPHOLOGY
Homo sapiens, MSigDB 2026.2.Hs, Human Phenotype Ontology

Abnormal dentate nucleus morphology. An abnormality of the dentate nucleus. [https://orcid.org/0000-0002-0736-9199]

Exact source: HP:0100321

Members (21):
- ATN1 (atrophin 1)
- CLCN3 (Cl-/H+ antiporter 3)
- CP (ceruloplasmin)
- CYP27A1 (cytochrome P450 family 27 subfamily A member 1)
- DPM1 (dolichyl-phosphate mannosyltransferase subunit 1, catalytic)
- ERCC6 (ERCC excision repair 6, chromatin remodeling factor)
- ERCC8 (ERCC excision repair 8, CSA ubiquitin ligase complex subunit)
- FTL (ferritin light chain)
- GFAP (glial fibrillary acidic protein)
- IARS2 (isoleucyl-tRNA synthetase 2, mitochondrial)
- JAM2 (junctional adhesion molecule 2)
- KLC4 (kinesin light chain 4)
- MYORG (myogenesis regulating glycosidase)
- NAA60 (N-alpha-acetyltransferase 60, NatF catalytic subunit)
- NOTCH3 (notch receptor 3)
- PDGFB (platelet derived growth factor subunit B)
- PDGFRB (platelet derived growth factor receptor beta)
- SLC20A2 (solute carrier family 20 member 2)
- SNORD118 (small nucleolar RNA, C/D box 118)
- WDR81 (WD repeat domain 81)
- XPR1 (xenotropic and polytropic retrovirus receptor 1)
